Relations of Homo sapiens LDLRAP1 in MSigDB transcription factor motif sets, through Pathway Commons

LDLRAP1 has its expression controlled by ETS2; ZNF384.